microRNA set: CDK8
Species: Homo sapiens
Database: miEAA, miRTarBase mature

microRNAs (6):
hsa-miR-193b-3p hsa-miR-107 hsa-miR-195-5p hsa-miR-10a-5p hsa-miR-26a-5p hsa-miR-101-3p
